Relations of Homo sapiens SKIC2 in curated interaction databases, through Pathway Commons

SKIC2 interacts with ALYREF (BioGRID) [PMID 26344197]; BCAR1 (BioGRID) [PMID 33001583]; BRD1 (BioGRID) [PMID 31753913]; BSG (BioGRID) [PMID 33961781]; C9orf78 (BioGRID) [PMID 35241646]; CACNB3 (IntAct/BioGRID) [PMID 32296183]; CAPRIN1 (BioGRID) [PMID 35271311]; CBS (BioGRID) [PMID 26344197]; CCT7 (BioGRID) [PMID 24981860]; CDC73 (BioGRID) [PMID 24981860]; CDK11A (BIND/IntAct/BioGRID/HPRD) [PMID 15231747]; CDK9 (BioGRID) [PMID 12861003]; CDKL5 (IntAct/BioGRID) [PMID 21988832]; CGAS (BioGRID) [PMID 30471916]; CLEC16A (BioGRID) [PMID 36538041]; DUSP10 (BioGRID) [PMID 28675297]; DUSP7 (BioGRID) [PMID 28675297]; EGFR (BioGRID) [PMID 24797263]; EIF2S3 (BioGRID) [PMID 35271311]; ESR1 (IntAct/BioGRID) [PMID 31527615]; ESR2 (BioGRID) [PMID 29509190]; EXOSC10 (BIND/IntAct/BioGRID/HPRD) [PMID 15231747]; EXOSC4 (BIND/IntAct/BioGRID/HPRD) [PMID 15231747]; FAM120C (BioGRID) [PMID 29395067]; FAM174A (BioGRID) [PMID 33961781].
SKIC2 interacts with FBXW4 (BioGRID) [PMID 23658844]; FERMT1 (BioGRID) [PMID 26344197]; FKBP5 (BioGRID) [PMID 35271311]; FMR1 (IntAct) [PMID 32525608]; FSCN1 (BioGRID) [PMID 31298480]; GALNT13 (BIND/BioGRID/HPRD) [PMID 15231747]; GPR182 (BioGRID) [PMID 33961781]; GPR45 (BioGRID) [PMID 33961781]; H1-2 (BioGRID) [PMID 33961781]; H1-4 (BioGRID) [PMID 33961781]; HBP1 (BioGRID) [PMID 29911972]; HSD17B13 (BioGRID) [PMID 33961781]; IRF2 (IntAct/BioGRID) [PMID 30833792]; ITSN1 (BioGRID) [PMID 22939629]; KIF14 (BioGRID) [PMID 31586073]; LGR4 (BioGRID) [PMID 24639526]; LIN28A (BioGRID) [PMID 33961781]; LMBR1L (BioGRID) [PMID 31073040]; MACF1 (IntAct) [PMID 20174651]; MAGI1 (IntAct) [PMID 20174651]; MAP3K14 (IntAct/BioGRID) [PMID 30833792]; MFSD4A (BioGRID) [PMID 33961781]; MGARP (BioGRID) [PMID 33961781]; MTHFD1L (IntAct) [PMID 20174651]; MYC (IntAct) [PMID 17353931].
SKIC2 interacts with NDOR1 (BioGRID) [PMID 22939629]; NEURL4 (IntAct) [PMID 29426014]; NPM1 (IntAct/BioGRID) [PMID 26496610, 35271311]; NR2C2 (BioGRID) [PMID 30463901]; NTRK1 (BioGRID) [PMID 25921289]; OASL (IntAct/BioGRID) [PMID 30833792]; PAF1 (BioGRID) [PMID 24981860]; PFDN1 (BioGRID) [PMID 24981860]; PFDN2 (BioGRID) [PMID 24981860]; PFDN4 (BioGRID) [PMID 24981860]; PFDN5 (BioGRID) [PMID 24981860]; PFDN6 (BioGRID) [PMID 24981860]; PHF5A (BioGRID) [PMID 24981860]; PLCG1 (BioGRID) [PMID 26344197]; PLEKHA4 (BioGRID) [PMID 31091453]; PMPCA (BIND/BioGRID) [PMID 15231747]; PRKAA2 (IntAct/BioGRID) [PMID 32296183]; PRKN (BioGRID) [PMID 35256949]; PSPC1 (BioGRID) [PMID 35271311]; PTPMT1 (BioGRID) [PMID 28675297]; RAB4B (IntAct/BioGRID) [PMID 26496610]; RAN (BioGRID) [PMID 26344197]; RARA (BioGRID) [PMID 26496610, 35271311]; RBM8A (BioGRID) [PMID 35271311]; RHOU (BioGRID) [PMID 26598620].
SKIC2 interacts with RPL10 (IntAct/BioGRID) [PMID 26496610]; RPS16 (BioGRID) [PMID 35271311]; S100A8 (IntAct) [PMID 20174651]; S100A9 (IntAct) [PMID 20174651]; SIRT7 (BioGRID) [PMID 22586326]; SKIC3 (IntAct/BioGRID) [PMID 16024656, 24981860, 26344197]; SKIC8 (IntAct/BioGRID) [PMID 16024656, 24981860, 33961781]; SLFN11 (BioGRID) [PMID 33536335]; SNRPB (BIND/IntAct/BioGRID/HPRD) [PMID 15231747]; SPRTN (BioGRID) [PMID 33567341]; SRP72 (BioGRID) [PMID 35271311]; SRP9 (BioGRID) [PMID 35271311]; SRSF7 (BioGRID) [PMID 33961781]; STAU1 (BioGRID) [PMID 30948266]; STIP1 (BioGRID) [PMID 33239621]; TAF1 (BIND) [PMID 12808131]; TES (BioGRID) [PMID 28378594]; TNRC17 (BioGRID) [PMID 15231747]; TRIM33 (BioGRID) [PMID 31753913]; TRIM66 (BioGRID) [PMID 31753913]; TRIM67 (BioGRID) [PMID 36215168]; TSSK2 (IntAct/BioGRID) [PMID 21988832]; TTC33 (BioGRID) [PMID 24981860]; UBXN6 (BioGRID) [PMID 33961781]; VBP1 (BioGRID) [PMID 24981860].
SKIC2 interacts with VIRMA (BioGRID) [PMID 29507755]; WDR1 (BIND/IntAct/BioGRID/HPRD) [PMID 15231747]; WEE2-AS1 (BioGRID) [PMID 36168628]; WWP2 (BioGRID) [PMID 31048545]; XRN1 (BIND/BioGRID/HPRD) [PMID 15231747]; ZNF746 (BioGRID) [PMID 25315684]; ZRANB1 (BioGRID) [PMID 35944360].
SKIC2 is in a complex with SKIC3 (IntAct/CORUM) [PMID 14681455, 16024656, 35120588]; SKIC8 (IntAct/CORUM) [PMID 14681455, 16024656, 35120588].